# ZNF236 (zinc finger protein 236)

Organism: Homo sapiens
Source: ChEA3 tissue library, adipose
Content: genes co-expressed with the factor in samples of this tissue

Co-expressed genes (300):
ALMS1, CPLANE1, ZNF407, ZFYVE26, PRDM5, CHD6, KDM5A, MCM9, NF1, ATAD2B, VPS13D, ASH1L, HELZ, GIGYF2, MED13, TUT4, SPG11, HERC1, UBR5, KIAA0825, CEP350, BIRC6, ANKRD17, BDP1, INVS,
ZBED6, KMT2C, PHF3, HECTD4, MDN1, CHD9, NRDE2, DDHD1, BLTP1, ZNF292, USF3, HUWE1, QSER1, BRAF, WDFY3, ZNF264, SHPRH, MBD5, CDK12, RP11-274B21.1, SCAPER, UBR4, SPICE1, ZNF250, CLASP1,
MYCBP2, TIGD1, DST, KMT2A, USP34, CCDC171, VPS13B, NPAT, PAXIP1, NBEAL1, PLEKHA5, SETX, RP11-454F8.2, CLASP2, UTRN, CLOCK, MACF1, ERCC6L2, SMG1P3, CCDC169, BRD10, SMG1, RDH16, TSEN2, APLF,
MED13L, VPS13C, KDM4C, RP11-9J18.1, DEPDC5, ZBTB37, RP1-76C18.1, CHP2, PCDHGB8P, ADAM32, ALG11, USP9X, ZNF619, ZNF81, SMAD2, ZNF91, CDC42BPA, ZNF471, BAZ2B, CRYBG3, RELL1, BRWD1, ZNF451, SLC22A25, LPP,
ERVW-1, RIF1, XRN1, ZNF782, AKAP9, CFL1P1, TRAF6, TRIP12, PCM1, KIF1B, SBNO1, KIAA0586, TOGARAM1, SCLT1, ZNF609, MAML2, DMXL1, ZNF587B, FCRL5, RNF213, TCF20, CDK13, ZNF808, BRWD3, HERC2,
ZSCAN25, TMPPE, ATG2B, NFX1, TRPM7, CBX5, FRYL, PCNT, POFUT3, SZT2, SRD5A1, VPS13A, INO80D, ICE1, TPH2, NOTCH2NLA, ZNF347, OTULIN, RP11-536C10.3, AC096949.1, ZNF141, FBXO15, ATF7IP, ZNF442, CCDC7,
PCDHGA8, LARP4B, AGO3, KANSL1L, ZZEF1, DNAJC16, RP11-484L7.2, ZNF708, RP11-386I23.1, RP11-646I6.3, LHFPL5, TULP4, RP11-453N18.1, TET1, TTC21B, CTD-2554C21.2, SMG1P5, PLEKHM3, BTBD7, MLH3, DIP2B, IGFL4, KANSL1, AVL9, SYNE2,
TCAF2, TAS2R30, MTR, RALGAPA1P1, MKRN5P, MPV17L, EP300, RALGAPA1, RP11-15J10.8, ERC1, LYST, RP11-216N14.7, RP11-749H20.3, TRAPPC10, NIPBL, CFAP69, ZNF587, PTPRS, SLC60A2, CSPP1, ZNF460, BCAS3, RP11-176H8.1, ZNF484, SPATA31G1,
SCAF8, ZNF814, CCDC141, AFF4, CNOT4, ABCA6, FBXL2, BTBD18, LIG3, ANKRD26, AK3P5, MCPH1, CH17-472G23.4, ANKRD36B, TAS2R19, FANCM, EPPIN, XRCC2, POTEC, GPATCH2L, TEX35, MKLN1, JMJD1C, ADGB, FBXL20,
TRRAP, RANBP2, NCOR1, B4GALNT2, PCNX1, SDCCAG8, PUS7L, HIPK3, MAGI2, PTPN14, INSYN2A, N4BP2, SCART1, ZNF429, KALRN, FAM106A, ARFGEF1, TOR1AIP2, CCDC30, FNDC3B, PRDX3P4, ACSM2A, DDX18P1, GOLGB1, ZNF623,
SMG1P1, DYNC1H1, HSPD1P11, TMEM14EP, FAT4, RLIMP1, DIP2C-AS1, GAPVD1, SBF2, ZNF621, SEC24B, ATM, RBMS3, SMCR8, EFCAB5, SERPINA10, CLEC16A, RAD51B, DDX3P1, HECTD1, ZNF714, EFCAB13, PSMD10P1, SLFN12L, SRMP2,
SYNRG, TEX10, ZBTB10, MDM4, CSTPP1, PHC3, ARID1B, BPTF, RAPGEF6, ZC3H14, ZC3H12C, KCNV1, ARHGAP5, DYNC2H1, INSR, ZNF480, ZNF780B, JMY, CAPS2, MCC, DNHD1, HMBOX1, PCDHGB9P, KIDINS220, AAK1
